Organism: Rattus norvegicus
Source: miRDB v6.0
Method: targets predicted by MirTarget, scored from 50 to 100; a score above 80 is most likely real

Predicted targets, score 80 to 90 (36):
Tln1, Cherp, Cdon, Ehmt1, Adam10, Inka2, Dynlt3, Cemip2, Mpeg1, Cacnb4, Slc35g2, Ccdc126, Nfe2l2, Pcmtd1, Cxxc4, Myef2, Rnf114, Rnf6, Col14a1, Ank3, Ppp6r1, Ret, Spry1, Rergl, Zc3h7b,
Atp23, Hmgn2, Arid4b, Ctcf, Tspan2, Bmpr2, Ddx5, Gpr85, Ms4a6bl1, Tmod1, Slc40a1

Predicted targets, score 90 to 100 (13):
Ddx17, Sox8, Slc38a2, Btaf1, Onecut1, Synpr, Hspa12a, Socs5, Vps37b, Ezh2, Lamp2, Tbc1d5, Klf4

Transcript models since retired from RefSeq, score 80 or more (1):
NM_170788

microRNA: rno-miR-20a-3p
